# sialuria

Organism: Danio rerio
Source: Alliance of Genome Resources disease annotations
Evidence codes: IEA electronic annotation

A lysosomal storage disease characterized by increased sialic acid in the urine.

Associated genes (2):
- gne (glucosamine (UDP-N-acetyl)-2-epimerase/N-acetylmannosamine kinase): implicated via orthology, IEA based on GNE (Hsa)
- slc17a5 (solute carrier family 17 member 5): implicated via orthology, IEA based on SLC17A5 (Hsa), Slc17a5 (Mmu)

Identifier: DOID:3659
Synonyms: Finnish Type Sialuria; Finnish type sialurias; NSD; Salla Disease; SD; Sialic Acid Storage Disease
Parent terms: is a Lysosomal Storage Diseases, Nervous System
